Factor: Sp9 (trans-acting transcription factor 9)
Species: Mus musculus
Database: ChIP-Atlas target genes
Method: ChIP-seq peaks within 1 kb of the transcription start site, averaged over public experiments; at most 1,000 genes are listed

Genes ranked by mean peak score (1000):
Cwc22, Sfi1, 1600014C10Rik, Erdr1x, Gm51573, Tiam2, Dux, Gm14325, Tmem267, Hjurp, A730008H23Rik, Alad, Cep43, Gm14410, Mrpl15, Rps12, Rnaset2b, Rnaset2a, Smarca5, Rsph3a, Gm3739, Gm2237, Tma16, Msx2, Gm3264,
Btbd9, Zfp978, Birc5, Glo1, Rnf7, Ccl27a, Glp1r, Pdia5, Tmem167b, Gm13290, Gm13289, Gm13285, Rsph3b, Ppp2r5a, Asmt, Fut8, Gm13276, Faap100, Gm3752, Oasl1, Timm50, Ccnt2, Dynlt1f, Dynlt1c, Exoc7,
Mterf1a, Hdhd3, Tagap1, Crbn, Brpf1, Septin2, Hdlbp, Ubxn2b, Gm13287, Rad51ap1, Ferry3, Fau, Pelp1, Uimc1, Fbxw2, Taf9, Rad17, Ak6, H3c13, H2bc18, Ndufv1, Pls1, Mrpl49, Rbm12b1, Usp8,
Clptm1, Atad3a, H3c6, Etnk2, Pygo2, Naxd, Kctd5, Ttc14, Slc24a3, Thumpd2, Msrb3, Wdr43, Cmss1, Itga6, Golga7, 1810055G02Rik, Exoc6b, Sdha, Mon2, Ccdc127, Ubr4, Tmem181a, Mrpl45, Ccdc117, Nipa2,
Txnip, Pcmtd1, Gm13272, Ddi2, Gtf3c2, Ankrd54, Ost4, Birc2, Mapk1ip1l, Limch1, Unc50, Coa5, Map2, Khdrbs1, Gtf2a2, Olfml2b, Pisd, Faf1, Ice1, Sacm1l, Naaa, Dhx30, Rcl1, Abcg2, Pla2g6,
Zfp970, Ddx59, Tmem126b, Snx25, Gm13279, Gm13278, Zfp212, Uhmk1, Mphosph8, Gm13889, Mrpl17, Gm3636, Gtf2b, Mycl, Ric3, Uqcrfs1, Lingo2, Nup133, Mageb3, Ctdspl2, Lig4, Cluh, Zfp786, Slc26a2, Proser1,
Nhlrc3, Ikzf5, Dynlt1b, Cplane1, Acadsb, Rcn2, Ankrd37, Ltv1, Arf6, Cfap20dc, Pcnx4, Asah1, Ints3, Mrpl39, Ndufab1, Mars2, Hace1, Ncaph, Zfp148, Ift88, Bud13, Klhl8, Cops6, Otud6b, Utp25,
Tpk1, LOC100862220, Gm21953, Gm21586, Gm20878, Spata31f1d, Spata31f1c, Vldlr, Secisbp2, Pibf1, Dis3, Csnk1a1, Zfp939, Prps1l3, Mipol1, Rpl21, Gosr2, Vamp3, Bod1l, Sptssa, Rars2, Pdcd2, Orc3, Cct8, Recql,
Golt1b, Chrna7, Pnpla8, Hemk2, Zfp869, Nagk, Iba57, Gins4, Borcs5, Tgfbrap1, Rida, Pop1, Htr1f, Gm13275, Dnajc1, Zfp397, Slc35b3, Psmd1, Ogfod3, Ndufc1, Hexd, Dtwd2, AI597479, 4930444P10Rik, Sugct,
Oxnad1, Mplkip, Dph3, Clk4, BC049762, Reep2, Sde2, Sspn, Pbx4, Nphp3, Prpf19, Xpa, Usp16, Ankrd46, Lipt2, Gfod2, Atr, 1700065D16Rik, Yipf5, Cog2, Trafd1, Nup42, Strip1, Heatr3, Csgalnact2,
Clpx, AW549877, Ppp1r2, Get4, Scmh1, Denr, Acot4, Hs6st1, Hmbs, Fanca, Tut7, Gde1, Eed, Dync2i2, Specc1, Pex7, Nr2c1, Heatr6, Patj, Bbs2, Rbm12, Mtch2, Dynlt2a2, Dynlt2a3, Cpne1,
Cox18, Ccar2, Zfp3, Slc25a30, Selenos, Prpf3, Plk2, Epc1, Tmco1, Ip6k2, Sucla2, Ptpra, Slc3a2, Psmd6, Focad, Miso1, Gldn, Zfp644, Ube2z, Ppp1r10, Pdia4, Napg, Mrps18b, Ndufc2, Mterf1b,
Setx, Pdik1l, Prdx1, Mthfsl, Top6bl, Zc3h14, Clcc1, Wdr4, Preb, Mtrr, Gm14322, Fastkd3, Cdca4, Vdac2, Rexo5, Prkn, Pacrg, Luc7l, Kifc5b, Eri2, Dynlrb1, Yme1l1, Xpo4, Wdr5, Trim23,
Trappc13, Shld3, Ndc80, Mastl, Ints10, Cmc1, Mmaa, Hgsnat, Brca2, Agl, Zpbp, Smyd4, Rpa1, Caap1, Mettl9, Sh3bgrl2, Nsmce3, Eif4a3l1, Ccnh, Snx7, Nudt9, Mrps15, Mfn1, Mak16, Gpsm2,
Gm5617, Gars1, Dclk1, Chaf1b, Aldh18a1, Zfp507, Wasf2, Lyset, Rimkla, Moap1, Lnpk, Fh1, Colgalt2, Filip1l, Ddx42, Ccdc47, Srrm1, Rnf168, Dtd1, Rnaseh2b, Orc2, Lsm14b, Khdrbs2, Hspa4l, Fam91a1,
Bloc1s2, Zmym6, Serinc5, Sec22a, Pdrg1, Irak3, Clptm1l, Bckdhb, Abhd18, Qsox1, Nudcd2, Hmmr, Glrx2, Ccnyl1, Trappc9, Ext2, Aldh2, Snrnp48, Il17rd, Herc2, Daglb, Exosc3, Sertad2, Romo1, Nfs1,
Gpank1, Gmps, Eif3f, Csnk2b, Ndfip1, H2ac19, H2ac18, Ccdc30, Caprin2, Hsd17b4, Zcchc7, Zc3h18, Txnrd2, Srp9, Spc25, Rbm17, Mcfd2, Gne, Fmnl3, Comt, Zfp868, Oser1, Nedd1, Ercc6l2, Disp1,
Gm3696, Clcn3, Zkscan8, Setd1a, Ccdc107, Atxn7l3b, Anks3, Dnaaf8, Rnaseh1, Gcsh, Ddhd2, Chchd6, Bbs10, Slc35a3, Mtmr12, Itm2b, Cdip1, Casc3, Aig1, Sypl1, Pebp1, Paqr8, Cpt2, Camsap2, Bloc1s5,
Xpc, Slc35b4, Lsm3, Ndufv2, Mtfr1, Mesp2, Ctnna3, Ccng2, Ap1g1, Tbc1d14, Rbks, Fbxl21, Babam2, Zfp655, Ube4b, Slc25a21, Aasdh, Vamp4, Sybu, Retreg1, Slc60a2b, Fbxl4, B4galt4, Zfp963, Tm2d3,
Rbsn, Pnpla7, Mrpl41, Mpv17l, Cep295, C87436, Zfp619, Zfp202, Vwa8, Nbn, Chrac1, Ccdc34, Zfp709, Tmem97, Tfdp2, St3gal3, H3c2, Fam13b, Bspry, Phkb, Malsu1, Itfg1, H3c15, H3c14, Gatm,
Ero1b, Calb1, 9130401M01Rik, Rundc1, Ptges3l, Gss, Chd1l, Arih2, Zfp511, Tubgcp2, Slc25a13, Capn5, Urb1, Ggct, Fnbp4, Fgfbp3, Dlst, Ddx18, Cyp20a1, Acbd6, Thrap3, Sap130, Rnpep, Naa20, Mfsd1,
Cox7a2, Ccser2, Adipor1, Tmcc3, Tcf4, Rspry1, Rplp2, Rbm18, Psme3ip1, Pdhx, Nsfl1c, Mrrf, Bbs7, Apip, Ythdf3, Tnfaip3, Rtf1, Mettl25, Mbtps1, L2hgdh, Eprs1, Dpysl3, Dmac2l, Ccdc59, Snap29,
Rpl5, Pi4ka, Katnbl1, Ints8, Fbxl7, Ercc6, Derl1, Tmod3, Rad54l2, Tmem70, Mycbp, Fbxl2, 1700030J22Rik, Hpf1, Ccdc50, Ccdc112, Adad1, Zfp568, Tex10, Rnf115, Riox2, Raf1, Ptp4a1, Polr3c, Entpd7,
E2f6, Ddx50, Cenpf, Ccnb2, Bnip2, Wdr70, Wdr36, Washc4, Vamp9, Ric8b, Aunip, Zfand6, Tmem260, Pyurf, Pih1d2, Nkapd1, Kbtbd2, Itgb1, Grpel1, Fbxl3, Dusp12, Dtd2, Ttk, Tmem17, Rab10,
Polr2m, Plaa, Nnt, Mylip, Hps3, Diaph3, Zfp12, Scyl3, Pi4kb, Msmo1, Hmgcr, Fignl1, Fam227b, Dtwd1, Cops7a, Acp6, Uba5, Trim13, Tmem250, Sgf29, Lancl2, Kmt5a, Cse1l, Acad11, Yipf4,
Tmed8, Tlcd3a, Taf1d, Slc25a51, Samd15, Rrs1, Bicd1, B4galt7, Bkgd, Znrf1, Tm2d1, Spring1, Sod1, Ska3, Rnft2, Mrpl57, Mrpl20, Metap1d, Dusp11, Dnajb9, Cyp2u1, Slc25a16, Fhip1b, Ero1a, Bola3,
Tcea1, Spata2, Smarca4, Rnf114, Psmd8, Psma3, Nck1, Mrps28, Krtap2-20, Faim, Trp53rkb, Suclg2, Spata6, Setdb2, Ptpre, Nolc1, Naa16, Mtx3, Gnb1l, Gm45935, Fam185a, Ccdc146, Cab39l, Xpot, Tmem237,
Osgin2, Krabd3, Drd1, Acot2, Zfp322a, Tdp2, Rbm22, Raet1e, Raet1a, Ptpro, H4f16, Cryl1, B230219D22Rik, Acot13, Tada2a, Sdhaf1, Inpp5f, Adamts18, Ttc28, Tmem183a, Stard9, Sft2d1, H2bc12, H2ac12, Gm5784,
Gemin4, Diras2, Dbil5, Asnsd1, Asdurf, Akap7, Spag9, Pus3, Ncapg2, Napepld, Kdsr, Ddx25, Zmynd19, Ubr2, Phf10, Ipp, Flt3, Dcakd, Cln5, Trmo, Rnf34, Ndufa6, Nde1, Nap1l5, Myl4,
Ift57, G3bp2, Cdkl1, Cdc27, Virma, Stard7, Spdya, Mlf2, Med30, Exosc10, Cops8, Cerkl, Tlcd4, Tbc1d10a, Stimate, Psph, Pgm2, Parpbp, Nup37, Mreg, Cct6a, Capn7, C1qbp, Armc1, Uqcc6,
Spata17, Rpap3, Rab5b, Poli, Gpatch2, Arl8b, Stard4, Slc7a2, Polr3e, Mycbpap, Hibadh, Fra10ac1, Ece1, Ckap5, Alas1, Ramp1, Prrt3, Mrpl3, Me2, Zbtb49, Slc38a12, Thoc3, Smim20, Rgs7bp, Nat9,
Med17, Mapk8ip3, Lyrm4, Lyar, Fars2, Fam204a, Entpd6, Zdhhc3, Uvssa, Tomm70a, Tatdn3, Slx4ip, Shprh, Sar1a, Rpl17, Pwp1, Nsl1, Mkks, Fam174b, Fam174a, Exosc7, Brd7, Zfp57, Steap1, Snrpb,
Scly, Nbeal1, Mob1a, Hlcs, Ggnbp2, Commd10, Clgn, Acot1, Uqcrc2, Sec61a1, Sec31a, Psmb4, Ppat, Paics, Naa30, Jpt2, Inpp4a, Igsf11, Herc3, Cdc25a, Trappc2b, Zdhhc13, Tnfaip1, Stam2, Slc50a1,
Sidt1, Resf1, Psmg1, Psip1, Parp16, Lrrk2, Ift20, Cdk5rap2, Atg16l2, Zbtb9, Xpnpep1, Vac14, Uggt1, Tram1l1, Rtn1, Pxk, Lyplal1, Hspa1l, Hspa1a, Golga5, Brap, Acad10, Ubxn1, Trim35, Rtca,
Ppp3cb, Mphosph9, Klhl9, Klhdc2, G2e3, Fbxo22, Dstyk, Dnajc19, Bin3, Alg6, Mtrfr, Zranb1, Tfg, Slc5a6, Slc25a26, Sema4b, Rptor, Nap1l1, Nalcn, Ltb4r2, Ipo7, Glrb, Gdpd1, Fez1, Clk1,
Atraid, Aars2, Zfp74, Uggt2, Timm23, Skp2, Phax, Parg, Nfatc2ip, Mtmr3, Lmbrd2, Gnpda1, Cnbp, Cds2, Aldh7a1, Zfp518b, Xkr5, Wdr45b, Washc5, Urgcp, Tbca, Slc2a13, Pmf1, Pgap2, Nup98,
Nsmce2, Harbi1, Pabir1, Atg13, Ahcy, Zbtb26, Rabgap1, Poglut3, Pnkd, Tpp2, Kif18b, Idh2, Chfr, Agk, Wdr3, Ublcp1, Nipsnap3b, Lrch3, Kctd3, Gan, Galk2, Galc, Dnajb3, Cops2, Cdkn2aip,
Ankrd6, Xbp1, Trpm7, Top3b, Taf3, Edem2, D16Ertd472e, Chmp1b, Ccdc134, Bmpr1b, Zfp959, Txndc5, Psmd12, Nudt18, Dis3l2, Bsdc1, Abhd3, Triap1, Slc18a1, Serinc1, Psmd14, Poln, Ist1, Haus3, Gtpbp8,
Gatc, Eif2ak4, Atp6v1b2, Arrb2, Tbc1d5, Rspo2, Rasl11a, Ppp6r3, Osbpl11, Nsun6, Gnal, Glg1, Arl5b, Yif1b, Stpg2, St3gal6, Smc5, Rfc1, Rbm43, Rbfa, Hacd3, Fam133b, Eci1, Arcn1, Znhit6,
Wdr89, Ttc32, Thoc2l, Stam, Smn1, Smg1, Rnf214, Ppid, Pitpnb, Pigk, Pcsk7, Magi3, Exo1, Drg1, Dr1, Chst9, Bcl2l13, Zfp1, Ubxn8, Ube2l3, Tsga10, Rad51, Nox4, Nit2, Mrps30
